central part of MD
Mus musculus (genes given as human orthologs), Harmonizome dataset Allen Brain Atlas Adult Mouse Brain Tissue Gene Expression Profiles

Set type: tissue
Association: gene-tissue associations by differential expression of gene across tissues
Measurement: gene expression by in situ hybridization

High expression (1008):
SUB1 TLK2 RASL11A ADAMTS15 CNOT11 MTHFS ENDOU RAD50 ZBP1 CNTN4 RCSD1 MRPL49 CENPI GASK1A ELF1 CDAN1 ZNF428 TEX47 GSTO2 HJV CREG1 DIXDC1 OXR1 TNFRSF10A CLK2
RFLNB ZMYND19 ZMAT4 UNC80 PMVK DLC1 SEPTIN10 GRB14 RAB3C OXSR1 KCNC2 TTC5 FRAS1 RDH16 MRPS7 GPR153 BMERB1 NTNG1 SLC29A2 SNX29 LRTM2 DDAH1 TUBGCP5 C11orf87 SLITRK6
EXOC3L4 AGFG1 JADE3 RBM45 DHX35 NDC80 ZNF473 PLEKHH2 CCDC28A ADAMTS3 RDH12 AVPI1 GALR2 VWC2 COL25A1 GTF2IRD1 BRF2 ZDHHC17 ZWILCH NDUFA10 SLC1A5 OR4C3 C1QTNF7 BANK1 ERO1B
GNA13 OR6A2 GPATCH8 HMMR FERMT3 ZNF804A RORA GALK2 GRM1 PTPN14 GSS C4orf50 ZFX SHC1 SPSB3 OR10Q1 SHOX2 AJUBA ESYT2 SLC35E2B TMEM150A VGLL2 OCSTAMP ZDHHC22 ZAP70
SNTB1 CASP2 EML1 MRPS25 TRIM14 TEKTL1 FBXO36 KCNN4 METTL8 ITGBL1 ST6GALNAC3 LOC102288414 MRPS28 IRAG1 FOXA2 PPARD EPS8L2 APIP MCUB TINAGL1 CLVS1 HRH3 PPM1N SYP WRAP73
NMNAT2 ATP11A CSPP1 TTC24 NEK1 ABCA12 RAB33A PDP1 LTN1 STARD6 CAPN10 OR4D5 ACSL3 MYO1B SLC23A2 PAXX MRGBP MIF4GD PTPN3 PLCB4 PTP4A3 ARID5B KPNA2 MSTO1 HDAC9
FLNB PTPN4 DUS4L CLMN BPIFB4 FFAR2 SCAI B4GALT5 EHMT2 ATOSB SIK3 CYYR1 MICAL3 ARL3 ZDHHC11 GABBR2 TBK1 SHISA9 SAMD5 ABCC5 GPR4 CHST10 PHKA2 TGDS ORC2
STX5 SNX31 COL12A1 FGF2 POU5F2 TRAF3IP2 SDK2 CWH43 NSMCE2 NECAB1 STYXL2 PRKG2 NPHS1 MB21D2 IYD CXCL6 CCDC134 HOOK1 LMAN1L ABHD12B OSBPL5 THSD7B TTC14 SLCO1A2 ARHGEF5
ITM2B LPAR6 CPSF1 SAYSD1 INPP5A TUBGCP6 CTNNBIP1 ILK RGS11 EPHA1 OPRM1 DRC4 INPP4B ANKRD34C DCT MBIP MARCO KCNJ12 DKK2 GPC1 LDHD PLK4 BMAL1 GPR179 SUFU
CLDN19 GLI2 ATF4 BCL2A1 LINGO2 ANAPC7 TOX MED11 CREBBP XYLT2 CYREN TGFB1 PLEKHG1 POLH PIK3C3 SLC29A3 MIMS2 CACNA1C TAF1 SECISBP2L ADARB1 LEF1 TRPM6 TTC19 PIK3C2G
SCAND1 AMT MARS2 CD47 MAOB TSPAN4 CACNA1G HSPH1 CPNE7 UTP14C GPCPD1 NDST1 MAPK8 TSPEAR KLF6 GDF11 MAP3K11 CDKL5 LYPD8 DEPDC5 RYBP PHLPP1 GBX2 ZFHX3 PEAK1
SEC31A C4orf51 ANKRD23 DDHD1 SLC28A1 WTIP UFL1 VANGL1 SLC28A3 ADGRA1 TCF7L2 HERC2 NUP85 AFAP1 GRID2IP MEOX2 NT5DC3 ECHDC1 ZP2 PHF7 PROCR PARP1 NSMF MEPE LHFPL6
STOX2 GCAT SERGEF LRRTM1 REST AKAP13 GPR12 EIF4E2 FHOD3 CD72 PRKCD TMEM186 SERBP1 GABRA4 GKN2 WNT5B ZC3H12A L1CAM SRPX2 SLC29A1 KIAA2013 TMEM164 SCGB1A1 XRRA1 NCBP3
PRKCH SLC35D1 RIMS3 FRYL CCDC18 CCDC116 SHC3 CACNA1B FLRT1 CHAF1B GABRB2 CDKL1 CRYBG1 CRB1 ELMO1 SLC17A6 PPP4R4 ASCL2 USP40 SH3D19 GPALPP1 RNF6 TM7SF3 SUCO SPTLC2
SH2D6 TRPM8 KCNA4 HACD4 C4orf36 RASA4 CYP17A1 RCAN2 DARS2 ARL14EP UQCC2 ADGRF1 TAFA4 CCAR1 ANKRD52 GBX1 RNF223 EPB41L4B CAPN13 CR1L SNX7 OR51I2 CCDC136 SERPINB4 PCP4
VGF CACNB2 FAM181B ADAM17 YPEL1 DLGAP5 NEO1 OGG1 UBE2E1 STOML3 TIMMDC1 HOATZ GRIK4 DFFB ZNF423 TXNRD3 SLC6A7 RBMS1 SMAD2 AGXT2 SPEN DNASE1L2 NIN ZNF292 CYLD
IGSF21 GRM2 UMODL1 C2CD2 POLR1F PPP2R5D SPMAP1 ZNF658 SIRT4 SLITRK3 NEUROG3 PALM2AKAP2 APCS SH2D4B OSBPL3 RAMP3 MYO3B ATP10A COL6A6 ZNF524 SERPINF2 CRMP1 POLR2A TOX3 RAB37
CLPX OSMR MAP1B GLI1 BOD1L1 CTNND1 TIMP3 TSKU KCNK16 MIER1 TMEM150C TINAG PBDC1 PRDX4 EXOC1 OXCT1 GRIN2D KRT1 AKR1E2 SNAP47 DOCK11 MAD2L2 FAM20C SEMA4C FADS6
PLGRKT IL1RAP TPD52 GCKR VSIG10 TSPAN14 CLASP2 LY6G6C LAMA4 TNNT1 GLT6D1 GPAT2 GCC1 MOSPD2 HES1 DLGAP4 CYP46A1 BSN LRRC7 FAM20A FABP3 ENOX1 PACSIN3 CFAP77 HPS1
COX19 ALPK1 PATZ1 GDPD5 FAM50A THADA CRYL1 TPST1 EIF2B3 PCDHGB7 TM4SF20 IGF1R CDH4 ME1 SLC16A5 HSPBAP1 GAPDH PPP1R13B ADARB2 NCF1 PROX1 RIMS1 SMAD1 NRIP3 SMC2
EDIL3 NOS2 FLT3LG CES3 GPR151 FAH NEMP1 EMC2 TMEM236 BOK MAP3K8 CKMT2 SFXN2 DTL DCAF6 TRPM2 FGF7 FAAP100 KCNJ9 CNTNAP3 ADAMTS19 SPOCK1 VEPH1 EML3 SUSD3
PRDM14 ZNF565 C1orf159 CD5 BRMS1L CALR3 ZNF18 FAM185A TRAPPC14 SPTAN1 DNAJC6 MTX2 SCARF1 TBCK PEX11A C16orf96 SH3BP4 BAZ2A REEP4 SRGAP1 HEMGN MYO5A SOCS2 PCDHA11 IZUMO3
NKAPD1 SHISAL1 MCM3 ECT2 MRPL34 CHST11 GRK3 AXIN2 SLC1A2 GBP6 PEPD HOXB1 TARM1 NR2C2 REV1 MED12L SLC25A37 NEURL2 ASF1A PCDHA7 SYT7 MLF2 CHRNA4 ITSN1 SLFN12L
SPEM2 SYT9 TFDP1 NDRG4 BSDC1 VSIG10L RELCH STUM CDK12 XKR9 YBEY NOD2 ZNF579 GABRD POLR1D SNAPC3 KCNS2 RBFOX1 SNX9 CDHR2 CLIP1 UNC5C TMEM131 ASPM ADRA2B
DAGLA TRMT44 PGK2 FBXW11 PARD6B HPGD TLR9 PRPF38A SRXN1 CCDC57 TJAP1 PYY PROKR1 AKR7A2 RREB1 PCNX3 ANKRD6 PHYH INTU BCCIP RNFT1 CTNNB1 SNRNP48 FGF23 COMMD2
SEMA3G IFT57 ZNF827 DOCK7 GZF1 CERS4 GBA2 ZBTB21 PCSK9 FTSJ3 DNAH10 CDK2 NFATC1 BTBD16 CARD11 DGKI SLC7A8 MBD2 UXS1 CHD8 PKD1L2 TFPI2 UPK3BL1 NHERF1 STX3
GOT2 MRGPRD FHDC1 OR56A3 SYNPO2L RHOU RNASE13 RMDN2 POU2AF2 IFNB1 FMNL3 ANKRD2 NEDD8 CNNM1 ZFAND6 CEP112 CLEC6A PGAM1 EHBP1 ZNF665 ANKRD40 OFD1 TNFRSF18 RIIAD1 ENTPD5
PPP1R3D PDE7B NDP EPB41L4A GALNTL5 PPP3R2 SOCS6 KLRB1 TAAR5 ADPRHL1 FCGR2B EBPL CEP68 SLC24A3 ALDOB NUDT18 SLC13A5 L3MBTL3 PTPN2 CCNC AMOTL1 ABT1 RIMBP2 GRK5 LYPD6
HENMT1 BBX MAK MRPL9 KDM4D TP53I13 CHAT GPRC6A RNF133 NEU4 ATP11C RGS16 BRD7 AP2A2 POP4 GALNT9 ZSCAN26 CNN2 GNB3 PCDHA1 ETS1 JPT2 SERPINB13 CCL3L3 TANC1
ACAD11 SEL1L3 C11orf65 DYNLRB1 C10orf88 SHANK3 NEIL1 FAM174C VPS52 TNNI1 PAK1IP1 HPSE2 ZNF112 PRELID1 MARCHF3 ZNF319 PANK1 PKMYT1 CEP55 CACNG5 FIGN PGGT1B LTC4S OR6N1 DIS3L2
PSMD8 GUCD1 ZFR2 PPRC1 LRRFIP1 IFIT1 GRM4 B4GALT3 CDYL SERPINI2 HSD17B14 LRRD1 TRPC3 CD151 TARBP2 CCK CACNA2D4 MYH10 TLN2 SMTNL2 PPWD1 DEDD INPP4A LRRN2 ARHGAP24
ZRANB1 NHLH2 BICC1 NELL2 GKAP1 TLL2 QPCTL CHCHD3 SPAG4 FARSA RINT1 PSMD3 GRM7 SIRT7 AGL HVCN1 GJC1 CDPF1 C9orf85 MYO5C LMOD3 MYO3A GIGYF2 PRKCG PTPRN2
SPACA7 FAM53C DCTN1 PDCD1 GPR55 BACE2 UCHL1 PAPPA2 DYNC1LI1 RIMS2 GALNT17 FZR1 PCSK2 SCUBE2 WDR45 OR2T1 UCN ADIPOQ AIMP1 MUC20 SLC4A3 MAP3K9 DCLRE1C ZCCHC3 GSTM2
ZYG11A CREB1 IL17RE SEMA4G PSME3IP1 VPS72 CHML RTL3 GPRIN2 PDSS1 C8G PLAAT1 ZBTB41 PLIN4 TRPV4 ZMYM6 JUP ARSJ POR SH3BGRL2 ARVCF IAH1 PAMR1 GSC2 ABHD16B
SPTSSB TENT5D STXBP4 MITF DAND5 FGFBP1 TRAIP NSF RHOBTB3 RAB4A SGIP1 LIMA1 RASA2 GPR158 CANX KLHL34 FZD10 CST5 STOX1 RP1L1 PDZD8 CIMAP1A ANKRD17 P2RY1 CSNK2A2
HAUS1 COMT ASGR2 ELL2 DCSTAMP ZIC4 STARD10 HES3 CYRIA KLHL11 TEX264 WDR38 QPRT B3GALT1 SGO2 ATP5F1D OR2AG1 AGGF1 ZNF385A LARS2 TMEM202 TMEM107 TBX10 LONP1 MICOS13
GNL3 DPYSL5 CEP152 CNOT2 RASSF3 MSL3 PLXNB3 TPO PCDH10 ACSM2A ACVR2B PDHX TET2 PRKCQ FBRSL1 KRIT1 RGS4 TSG101 IFNE EIF2S1 ABCD1 TUBB3 CCL4 UBE2L6 DOP1A
NR1H4 PUM1 IQCE PHACTR3 LLGL2 TULP3 SLC10A5 MAN1A2 ATG4A PCDHA3 LRCH1 XKR5 WFIKKN2 TLR1 CEBPG PPP1R9B MPV17L2 BIN3 LSM6 BRDT ITGA1 DUT PCDHA5 CPOX MEIG1
ANKRD13D RAP1GDS1 MYO9A SERAC1 TEDC2 GIPR F11R NOPCHAP1 KCTD2 SNX8 AGRN FOXJ2 TPCN1 RDH11 DDX55 MXD1 RLN1 PASK HEXIM1 RHOC WDR4 BNIPL USP28 WNT9A PPARA
INTS3 PIAS4 CFAP52 VRK1 WDR91 DYNLT4 SCN2B MACROD2 RCN3 IGSF5 ZBTB4 LBX1 HDAC5 PCDHGC4 REEP2 AKAP10 ATF7IP2 HDAC8 MUC15 PER1 MARCHF5 FGF16 SNX10 PRKDC HDGFL2
ZNF384 LAMC3 AKNA SEH1L HINT2 ALX4 CD300LD TDRD7

Low expression (582):
COL6A1, SRGAP3, SSBP2, SLC32A1, IGSF3, MTERF2, KCNIP1, EXOC7, SCG3, RBCK1, LAMP5, PDIA3, GMFB, BRD8, MTHFD2, ACTC1, UGP2, CYGB, TMEM52B, ACKR1, KCNV2, BUB1, NGEF, SOCS5, LYSMD2,
POFUT1, APOA4, MAPRE1, PENK, THBS1, SOAT2, OTUD6B, RAX, OR51F2, KIFC1, NEGR1, ATL2, PHACTR1, WDR62, TAX1BP1, B4GALT6, CLIP4, FAM168B, MFAP1, ZDHHC13, TMEM218, BMP3, MCEMP1, CYTH4, RPS19,
HTRA1, PLCZ1, KCNC4, SLC9A5, RABL3, STAT5B, RPUSD1, NCCRP1, MCM3AP, CBX3, IPMK, RELN, DNAJB12, CLU, SPNS2, DPPA5, NUMA1, TMEM178A, LAMTOR1, LCMT1, GZMH, MCRIP2, CIP2A, NDUFA8, PCP2,
SLC26A8, PRMT9, XK, DHRS7, SERPINA3, THRSP, CDH23, HPCA, DCAF17, LEFTY1, SLC31A2, SERPINE1, GAD2, MRPS6, RCAN1, NFIB, UMOD, GLDN, SERPINI1, RBBP8, MFSD2B, SLC19A2, PRRX1, TTC3, SMARCAL1,
DDAH2, GPR85, GOLGA7B, PTPRK, CAMP, PARM1, ARHGAP22, COL23A1, KRTAP13-2, PFKFB3, PAPOLA, NRAP, DUOXA1, SH3BP1, PKIG, CCKBR, ARPP19, PFN2, PKP3, PLA2G10, STX1B, KCNK13, NAT2, CAVIN2, ERLIN2,
ADRA1A, RPS12, MANEA, AP1G2, VPS41, LENEP, RFK, RPS6KA6, RAPGEF4, HSPA14, FBN1, LYSET, ELMOD1, PFKFB4, GAD1, LRRC66, NAA10, DNAJC12, WSCD2, GSE1, ENTPD6, HMOX1, SEPTIN1, SGCD, UNC5A,
AP5Z1, PTGER3, AGTR1, SIX1, PP2D1, ORMDL3, ARL11, ZNF583, CHST15, ADCY2, RNF185, WASHC1, IGFBP6, ANO9, TRAPPC2, PADI3, ASPHD2, KRT25, ABLIM2, APLNR, ILF2, GPN2, FANCA, SPEF2, TSLIG3A,
TAS2R40, TASL, NPTX1, FEM1A, G2E3, TRIM2, GPX6, TSN, MED9, OR4B1, PIK3R1, CYP4F8, GADD45A, ACTR3, RYR2, LIFR, LXN, ZNF567, SLC7A14, RPL35A, DKKL1, TRIM25, KRT7, CAMK2G, CREM,
HYCC1, SLC9A9, GLIS2, TRIM38, MIDN, ZFYVE26, SF3B4, FBXW5, SAMD4B, NCR1, ADCY3, DNER, ETV3, POFUT4, ZNF202, CDKN2C, STAC2, RPL5, RUNDC1, DMGDH, SINHCAF, ENDOV, ZG16, LSM4, PSMD10,
PAIP1, SBNO1, MELK, SIRPB1, PPP4R3B, ADGRL2, CRHR1, VAMP8, TRAPPC2L, C12orf43, SLC10A6, CCDC106, CSTPP1, ARHGAP15, C17orf67, PIPOX, MLC1, RNF208, KLK5, RNF167, ARHGEF19, KLHL32, PSMB11, LACTB, NFXL1,
CYP39A1, DPF2, EPB41L1, ERBB2, ARL6IP1, MEAF6, TCF23, PAN3, ULK4, UBA1, COL6A2, GALK1, AFDN, TPP1, CDK2AP1, POMT1, NHLRC3, CD8A, PCDH20, RAB2A, AUNIP, TOMM70, ITPKC, SLC38A7, PPIB,
ABCA1, RAPGEF5, TNPO1, UBASH3B, FUT1, PPP2CA, SSTR3, L3MBTL4, ALKBH6, C2orf80, SFRP1, LCA5L, P2RY12, GCGR, NAA60, ITFG1, RHOQ, FBXO46, SORCS1, RNPEPL1, POC5, SYNCRIP, TMEM213, DIO3, DENND4C,
CABP7, ATP6V1D, GMPPB, SHISA5, LRRN4, PSMD12, NUDT22, LGALS4, ALKBH5, TMEM147, ADA, TMEM234, ARFRP1, TMEM143, NFU1, GFM2, TRIM42, MPPE1, SLC26A6, FKBP5, REN, PSENEN, NTM, ESRP2, MOSPD1,
DGKB, WDR18, ERBB4, GTF2H2, ACTG1, TMEFF1, SERP1, RRP36, ZC3HC1, TRIB2, BRIX1, CTSB, FOSL2, COX17, SF3B3, NSMCE1, CPA2, PLLP, VAMP4, GET4, GCM1, MOCOS, TRH, NAPA, BAIAP2,
GHSR, CACNA1H, LYST, RNF144B, PXN, MBD3, FBXO22, AAMP, TTLL4, PLEKHA1, PLXND1, AFF4, CD2, ZBTB25, MMS22L, RBM46, GPT, NRXN1, CARNS1, PRKCI, SPRED1, CRISPLD2, PFDN1, PIRT, NUFIP2,
DLG2, BTN1A1, BRICD5, SMPX, CYP27B1, DPYSL4, MRPL46, ATP6V1B2, MUC5B, C8A, TCEAL5, TOR4A, TBC1D30, NDN, LOC100129361, IAPP, MMP11, TLE3, FAABTP, LRRC4C, BCL7B, FUNDC1, SLC35B2, PARP16, CCNB2,
GORASP1, UBE2V1, RPS7, ATP8A1, IRX4, ASH1L, PDZK1IP1, SKAP2, SLC7A6, LMO2, CUL2, BPIFC, GSTM5, RNF157, PSKH1, UBL5, INHBC, DPH6, MEX3A, CRTAP, DGKD, TOR1B, BCAS2, SDCBP, SLC6A15,
WDR27, MDGA1, TNFRSF12A, PDE11A, ABCB6, GARIN1B, OLFML2B, AP3S1, CFAP418, TRMT13, SLC16A4, USP51, STBD1, NFATC4, UPK1A, CDH9, STIM1, SLC4A10, FABP4, SHROOM2, CCL2, TWF1, BATF3, NAP1L5, GABARAP,
PHYHIPL, NABP2, PIF1, ITPRID1, ADRA2A, A4GNT, LIME1, NOC2L, MST1R, CNTNAP4, TMEM37, PGM2, FAM78A, VANGL2, PDGFB, ROBO4, ADAT1, YIPF1, OTULINL, KRT28, SMIM19, MTUS2, XPA, SLC16A14, CDV3,
ZCCHC8, CETN1, VDAC3, DLG1, MAPKAP1, NLRP6, TTBK1, PANX3, FAT1, DOCK4, AGFG2, BLOC1S3, IFNG, ATP13A3, ANKLE2, FSTL1, CA5B, MSRB2, TMEM60, SLC52A2, PLAAT3, ALPL, MCEE, RAP1GAP2, IGF2BP2,
AASDHPPT, SMG5, PRSS12, ACSM3, CCDC174, TRIML1, PCSK1, TMEM135, CBY2, SLC16A7, PRPH, MEPCE, TEN1, CRY1, TM9SF2, C1QBP, BID, OAZ2, MRPL24, TMPRSS6, GMPPA, ENPP2, SNRPB2, PCDHB14, DCTD,
CFTR, TIGD5, TMED4, BEST2, HPCAL1, CCN5, DCBLD1, CBY3, SNX4, CIC, ZNF777, USP25, FBXL7, ZIK1, RASA3, ATP2B4, TEX12, SLC35H1, NAAA, ABCA8, TTC23, CREG2, RAB39A, QTRT2, MT-ND3,
SP110, TNFAIP6, THUMPD1, SMAD6, TMEM100, SRP14, LRRN4CL, EIF4ENIF1, CMBL, NDUFA12, NDRG3, SLC45A3, DLGAP2, KRT4, DDRGK1, FNDC3A, GOLT1A, SST, DTNBP1, MAX, SSR1, PLA2R1, SPRED3, TKTL1, THOC2,
SCAMP3, GTF2E2, CPN2, GCFC2, AGPAT4, LY6E, C1orf198
